Organism: Homo sapiens
Source: MSigDB 2026.2.Hs, GO biological process

Members (40):
HOXC11, HOXA3, SOX11, MTHFD1, DYNC2I1, ALX1, FGFR2, TGFBR1, IRX5, HOXA4, HOXD11, HOXD9, EIF4A3, HOXA1, SIX1, LHX1, TFAP2A, HOXC4, DSCAML1, HOXC9, HOXB4, TBX1, FUZ, CTNNB1, HOXA9,
HOXD4, MEGF8, COL2A1, NIPBL, MTHFD1L, HOXD3, OSR2, PDGFRA, HOXB3, HOXA11, TGFBR2, HOXB9, TWIST1, NOG, OSR1

Gene set: GOBP_EMBRYONIC_SKELETAL_SYSTEM_MORPHOGENESIS
embryonic skeletal system morphogenesis
Exact source: GO:0048704
